dexetimide
Homo sapiens, Probes & Drugs

Targets (5):
- CHRM1 (cholinergic receptor muscarinic 1): biochemical pActivity 8.48
- CHRM2 (cholinergic receptor muscarinic 2): biochemical pActivity 8.48
- CHRM3 (cholinergic receptor muscarinic 3): biochemical pActivity 8.48
- CHRM4 (cholinergic receptor muscarinic 4): biochemical pActivity 8.48
- CHRM5 (cholinergic receptor muscarinic 5): biochemical pActivity 8.48
